Organism: Danio rerio
Source: Alliance of Genome Resources disease annotations
Evidence codes: IEA electronic annotation

Associated genes (1):
- aifm1 (apoptosis inducing factor mitochondria associated 1): implicated via orthology, IEA based on AIFM1 (Hsa)

Disease: combined oxidative phosphorylation deficiency 6
A combined oxidative phosphorylation deficiency that has material basis in hemizygous mutation in the AIFM1 gene on chromosome Xq26.1.
Identifier: DOID:0111502
Synonyms: COXPD6; mitochondrial encephalomyopathy due to combined oxidative phosphorylation defect 6; mitochondrial encephalomyopathy due to COXPD6; severe X-linked mitochondrial encephalomyopathy; X-linked mitochondrial encephalomyopathy
Parent terms: is a combined oxidative phosphorylation deficiency; is a X-linked recessive disease; is a mitochondrial encephalomyopathy
